UGGT1
Homo sapiens, miEAA, miRTarBase mature

microRNAs (110):
- hsa-let-7e-5p
- hsa-miR-1-3p
- hsa-miR-1227-3p
- hsa-miR-1247-3p
- hsa-miR-1273h-5p
- hsa-miR-1297
- hsa-miR-1304-3p
- hsa-miR-1306-5p
- hsa-miR-1307-3p
- hsa-miR-1343-3p
- hsa-miR-143-5p
- hsa-miR-1827
- hsa-miR-1910-3p
- hsa-miR-203b-3p
- hsa-miR-21-5p
- hsa-miR-219a-2-3p
- hsa-miR-23a-5p
- hsa-miR-23b-5p
- hsa-miR-2467-3p
- hsa-miR-26a-5p
- hsa-miR-26b-5p
- hsa-miR-30b-3p
- hsa-miR-30c-1-3p
- hsa-miR-30c-2-3p
- hsa-miR-335-5p
- hsa-miR-3612
- hsa-miR-3622a-3p
- hsa-miR-3622b-3p
- hsa-miR-3664-3p
- hsa-miR-3689a-3p
- hsa-miR-3689b-3p
- hsa-miR-3689c
- hsa-miR-370-5p
- hsa-miR-377-5p
- hsa-miR-3929
- hsa-miR-3974
- hsa-miR-4252
- hsa-miR-4257
- hsa-miR-4284
- hsa-miR-4293
- hsa-miR-4433a-3p
- hsa-miR-4465
- hsa-miR-4478
- hsa-miR-452-5p
- hsa-miR-455-3p
- hsa-miR-4638-5p
- hsa-miR-4649-3p
- hsa-miR-4676-3p
- hsa-miR-4695-3p
- hsa-miR-4695-5p
- hsa-miR-4722-5p
- hsa-miR-4738-3p
- hsa-miR-4768-3p
- hsa-miR-4772-3p
- hsa-miR-4775
- hsa-miR-4793-3p
- hsa-miR-485-5p
- hsa-miR-5001-3p
- hsa-miR-508-5p
- hsa-miR-510-5p
- hsa-miR-512-5p
- hsa-miR-5186
- hsa-miR-548g-3p
- hsa-miR-550b-2-5p
- hsa-miR-564
- hsa-miR-5690
- hsa-miR-5693
- hsa-miR-5698
- hsa-miR-590-3p
- hsa-miR-6086
- hsa-miR-615-3p
- hsa-miR-6499-3p
- hsa-miR-650
- hsa-miR-6511a-5p
- hsa-miR-6512-3p
- hsa-miR-6513-3p
- hsa-miR-6516-5p
- hsa-miR-660-3p
- hsa-miR-665
- hsa-miR-6720-5p
- hsa-miR-6736-3p
- hsa-miR-6741-3p
- hsa-miR-6765-3p
- hsa-miR-6777-3p
- hsa-miR-6779-5p
- hsa-miR-6780a-5p
- hsa-miR-6783-3p
- hsa-miR-6787-3p
- hsa-miR-6788-5p
- hsa-miR-6791-3p
- hsa-miR-6807-5p
- hsa-miR-6808-5p
- hsa-miR-6829-3p
- hsa-miR-6836-3p
- hsa-miR-6840-3p
- hsa-miR-6849-3p
- hsa-miR-6852-5p
- hsa-miR-6884-5p
- hsa-miR-6890-3p
- hsa-miR-6893-5p
- hsa-miR-7158-3p
- hsa-miR-7160-5p
- hsa-miR-7703
- hsa-miR-7977
- hsa-miR-8062
- hsa-miR-887-5p
- hsa-miR-891a-3p
- hsa-miR-892c-3p
- hsa-miR-939-3p
- hsa-miR-940
